Disease: developmental and epileptic encephalopathy 91
Species: Xenopus tropicalis
Database: Alliance of Genome Resources disease annotations
Description: A developmental and epileptic encephalopathy characterized by onset of refractory multifocal seizures in the first weeks or years of life, delayed psychomotor development, poor or absent speech, and severe to profound intellectual disability that has material basis in heterozygous mutation in the PPP3CA gene on chromosome 4q24.
Identifier: DOID:0080472
Synonyms: DEE91; IECEE1; infantile or early childhood epileptic encephalopathy 1
Parent terms: is a autosomal dominant disease; is a developmental and epileptic encephalopathy
Evidence codes: IEA electronic annotation

Associated genes (1):
- ppp3ca (protein phosphatase 3, catalytic subunit, alpha isozyme): implicated via orthology, IEA based on PPP3CA (Hsa)
